chitin catabolic process
Arabidopsis thaliana, Gene Ontology annotations

The chemical reactions and pathways resulting in the breakdown of chitin, a linear polysaccharide consisting of beta-(1->4)-linked N-acetyl-D-glucosamine residues.

Identifier: GO:0006032
Synonyms: beta-1,4-linked N-acetylglucosamine catabolic process; beta-1,4-linked N-acetylglucosamine catabolism; chitin breakdown; chitin catabolism; chitin degradation
Parent terms: is a aminoglycan catabolic process; is a chitin metabolic process; is a glucosamine-containing compound catabolic process
Aspect: biological process
Evidence codes: IBA biological aspect of ancestor; IDA direct assay; IEA electronic annotation

Genes annotated directly (1):
- ChiC (Glycosyl hydrolase family protein with chitinase insertion domain-containing protein): acts upstream of or within, IDA PMID:21390509 | involved in, IBA; IEA

Genes annotated directly: involved in, IEA (14):
- AT2G43610 (Chitinase family protein)
- AT4G01700 (Chitinase family protein)
- AT2G43590 (Chitinase family protein)
- AT1G02360 (Chitinase family protein)
- AT1G56680 (Chitinase family protein)
- HCHIB (basic chitinase)
- EP3 (homolog of carrot EP3-3 chitinase)
- CHI (chitinase)
- AT2G43620 (Chitinase family protein)
- AT3G47540 (Chitinase family protein)
- AT2G43600 (Chitinase family protein)
- POM1 (Chitinase family protein)
- CTL2 (chitinase-like protein)
- AT2G43580 (Chitinase family protein)

Genes annotated directly: involved in, IBA (7):
- AT4G19720 (Glycosyl hydrolase family protein with chitinase insertion domain-containing protein)
- AT4G19730 (Glycosyl hydrolase superfamily protein)
- AT4G19750 (Glycosyl hydrolase family protein with chitinase insertion domain-containing protein)
- AT4G19760 (Glycosyl hydrolase family protein with chitinase insertion domain-containing protein)
- AT4G19770 (Glycosyl hydrolase family protein with chitinase insertion domain-containing protein)
- AT4G19800 (Glycosyl hydrolase family protein with chitinase insertion domain-containing protein)
- AT4G19820 (Glycosyl hydrolase family protein with chitinase insertion domain-containing protein)
